Organism: Macaca mulatta
Source: Gene Ontology annotations
Aspect: biological process
Evidence codes: IBA biological aspect of ancestor; IEA electronic annotation

Genes annotated directly (2):
- DNPH1 (2'-deoxynucleoside 5'-phosphate N-hydrolase 1): involved in, IBA; IEA
- HDDC2 (HD domain containing 2): involved in, IEA

Further genes annotated to more specific terms (13):
NT5C1A, UPP2, GDA, NT5C2, ADA, CDA, UPB1, DPYS, NT5C, UPP1, NT5M, DPYD, XDH

GO term: deoxyribonucleoside monophosphate catabolic process
The chemical reactions and pathways resulting in the breakdown of a deoxyribonucleoside monophosphate, a compound consisting of a nucleobase linked to a deoxyribose sugar esterified with phosphate on the sugar.
Identifier: GO:0009159
Synonyms: deoxyribonucleoside monophosphate breakdown; deoxyribonucleoside monophosphate catabolism; deoxyribonucleoside monophosphate degradation
Parent terms: is a nucleoside monophosphate catabolic process
Child terms with annotated genes: purine deoxyribonucleoside monophosphate catabolic process (7); pyrimidine deoxyribonucleoside monophosphate catabolic process (8)
